GO term: myosin II filament
Species: Bos taurus
Database: Gene Ontology annotations
Description: A bipolar filament composed of myosin II molecules.
Identifier: GO:0097513
Parent terms: is a myosin filament
Aspect: cellular component
Evidence codes: IDA direct assay; IEA electronic annotation

Genes annotated directly (3):
- MYH14 (myosin heavy chain 14): located in, IEA
- MYH9 (myosin heavy chain 9): located in, IEA
- MYL12A (myosin, light chain 12A, regulatory, non-sarcomeric): located in, IDA PMID:24072716
